FDPSP2 (Homo sapiens): relations recorded in curated interaction databases

FDPSP2 interacts with HNRNPH1 (BioGRID) [PMID 26760575].